# congenital disorder of glycosylation type IIk

Organism: Danio rerio
Source: Alliance of Genome Resources disease annotations
Evidence codes: IEA electronic annotation

A congenital disorder of glycosylation type II that has material basis in an autosomal recessive mutation of the TMEM165 gene on chromosome 4q12.

Associated genes (1):
- tmem165 (transmembrane protein 165): implicated via orthology, IEA based on GDT1 (Sce), TMEM165 (Hsa)

Identifier: DOID:0070263
Synonyms: carbohydrate deficient glycoprotein syndrome type IIk; CDG2k; CDG IIk; CDGIIk; CDG syndrome type IIk; congenital disorder of glycosylation type 2K
Parent terms: is a congenital disorder of glycosylation type II; is a autosomal recessive disease
